Set: Triflumizole CTD 00002280
Species: Homo sapiens
Database: Enrichr library DSigDB
Set type: genes related to a drug: targets, kinase assay hits, perturbation signatures and literature links
Resource: http://tanlab.ucdenver.edu/DSigDB/DSigDBv1.0/

Genes (12):
- NFE2L2 (NFE2 like bZIP transcription factor 2)
- VDR (vitamin D receptor)
- CIDEC (cell death inducing DFFA like effector c)
- LEP (leptin)
- AR (androgen receptor)
- PPARG (peroxisome proliferator activated receptor gamma)
- LPL (lipoprotein lipase)
- CYP19A1 (cytochrome P450 family 19 subfamily A member 1)
- NR1I2 (nuclear receptor subfamily 1 group I member 2)
- INS (insulin)
- ADIPOQ (adiponectin, C1Q and collagen domain containing)
- FABP4 (fatty acid binding protein 4)
